Relations of Homo sapiens CEBPA in curated interaction databases, through Pathway Commons

CEBPA interacts with ACTN1 (BioGRID) [PMID 17082780]; ADIPOQ (BIND) [PMID 15588942]; AHCY (IntAct) [PMID 28877994]; AK5 (BioGRID) [PMID 18239623]; AKAP9 (BioGRID) [PMID 18239623]; AR (BioGRID) [PMID 9817600, 16455820]; ARPC4 (BIND) [PMID 15588942]; ASXL1 (BioGRID) [PMID 18239623]; ATF2 (BioGRID/HPRD) [PMID 9139739, 14734562]; ATF3 (IntAct/BioGRID) [PMID 23661758]; ATF4 (BIND/IntAct/BioGRID) [PMID 12805554, 20102225, 23661758]; ATF5 (BIND/IntAct/BioGRID) [PMID 12805554, 20102225, 23661758]; ATF7 (BIND) [PMID 12805554]; AURKA (BioGRID) [PMID 32989298]; BATF (BIND/IntAct/BioGRID) [PMID 12805554, 20102225, 23661758]; BATF2 (IntAct/BioGRID) [PMID 23661758]; BATF3 (BIND/IntAct/BioGRID) [PMID 12805554, 23661758]; BHLHE41 (BioGRID) [PMID 22355045]; BRD4 (IntAct) [PMID 12692227]; C1QBP (BioGRID) [PMID 21988832]; CAPN2 (BioGRID) [PMID 18239623]; CCDC14 (BIND) [PMID 15588942]; CCDC183 (IntAct/BioGRID) [PMID 28514442, 33961781]; CDK2 (BioGRID/HPRD) [PMID 10082561, 11684017, 15107404, 34002296]; CDK4 (BioGRID/HPRD) [PMID 11684017, 11867521, 15107404].
CEBPA interacts with CDKN1A (BioGRID/HPRD) [PMID 9372966]; CDKN3 (HPRD) [PMID 11684017]; CDX1 (IntAct/BioGRID/HPRD) [PMID 19059241]; CEBPB (BIND/IntAct/BioGRID/HPRD) [PMID 1840554, 12805554, 15751966, 20102225]; CEBPD (BIND/IntAct/HPRD) [PMID 1840554, 12805554, 20102225]; CEBPE (BIND/IntAct/BioGRID) [PMID 12571239, 12805554, 23661758]; CEBPG (BIND/IntAct/BioGRID) [PMID 12805554, 20102225, 23661758]; CHD1 (BioGRID) [PMID 18817785]; CIC (BioGRID) [PMID 29844126]; CLASP2 (BIND) [PMID 15588942]; COP1 (BioGRID) [PMID 30692133]; CREB5 (BIND) [PMID 12805554]; CREBBP (HPRD) [PMID 12857754]; CTDSPL (BIND) [PMID 15588942]; CTNNB1 (HPRD) [PMID 12861022]; CTTN (IntAct) [PMID 28877994]; DBP (IntAct/BioGRID/HPRD) [PMID 8499951, 23661758]; DCPS (BioGRID) [PMID 29478914]; DDIT3 (BIND/IntAct/BioGRID) [PMID 12805554, 20102225, 23661758, 27555288, 33961781]; DDX39A (BioGRID) [PMID 32393512]; E2F4 (BioGRID/HPRD) [PMID 10082561, 12757710, 15107404, 18239623]; EDF1 (BioGRID) [PMID 16880509]; ELAVL1 (BioGRID) [PMID 19322201]; EP300 (HPRD) [PMID 11340085]; EPHA3 (BIND) [PMID 15588942].
CEBPA interacts with ESR1 (BioGRID) [PMID 9817600]; EWSR1 (BioGRID) [PMID 18239623]; FHIT (BIND) [PMID 15588942]; FOS (IntAct/BioGRID) [PMID 23661758]; FOSL1 (IntAct/BioGRID) [PMID 23661758]; FOXC1 (BioGRID) [PMID 34551306]; FUT1 (BioGRID) [PMID 16490787]; GAP43 (BIND) [PMID 15588942]; GATA2 (HPRD) [PMID 1563207]; GFAP (BioGRID) [PMID 18239623]; GRIN3A (BioGRID) [PMID 17082780, 18239623]; GSK3B (HPRD) [PMID 10567568]; H4C1 (BioGRID) [PMID 30804502]; H4C11 (BioGRID) [PMID 30804502]; H4C12 (BioGRID) [PMID 30804502]; H4C13 (BioGRID) [PMID 30804502]; H4C14 (BioGRID) [PMID 30804502]; H4C15 (BioGRID) [PMID 30804502]; H4C16 (BioGRID) [PMID 30804502]; H4C2 (BioGRID) [PMID 30804502]; H4C3 (BioGRID) [PMID 30804502]; H4C4 (BioGRID) [PMID 30804502]; H4C5 (BioGRID) [PMID 30804502]; H4C6 (BioGRID) [PMID 30804502]; H4C8 (BioGRID) [PMID 30804502].
CEBPA interacts with H4C9 (BioGRID) [PMID 30804502]; HDAC1 (BioGRID) [PMID 15713621, 22355045, 23898169]; HDAC2 (BioGRID) [PMID 15713621]; HESX1 (BIND) [PMID 15588942]; HIF1A (BioGRID) [PMID 18024476, 21880716]; HNF1A (HPRD) [PMID 8288579]; HNF4A (BIND) [PMID 14988562]; HNRNPC (BioGRID) [PMID 18239623]; IL32 (IntAct) [PMID 23814099]; JUN (BioGRID) [PMID 17082780]; KAT5 (BioGRID) [PMID 18239623]; KCNAB1 (BIND) [PMID 15588942]; KLF5 (BioGRID) [PMID 21821915]; LTF (BIND) [PMID 15588942]; MACF1 (BioGRID) [PMID 18239623]; MAF (BioGRID) [PMID 17082780]; MANF (BIND) [PMID 15588942]; MAPK8 (BioGRID) [PMID 16983342]; MAPKAPK3 (BIND) [PMID 15588942]; MAX (BioGRID) [PMID 17082780]; MCM5 (BioGRID) [PMID 18239623]; MKRN2 (BIND) [PMID 15588942]; MLH1 (BIND) [PMID 15588942]; MME (BIND) [PMID 15588942]; MNT (BioGRID) [PMID 18239623].
CEBPA interacts with MPP2 (BioGRID) [PMID 18239623]; MRTO4 (BioGRID) [PMID 17082780, 18239623]; MSX2 (BioGRID/HPRD) [PMID 12925529]; MYC (BioGRID/HPRD) [PMID 12873812]; NAA16 (BioGRID) [PMID 18239623]; NAPA (IntAct) [PMID 28877994]; NAPG (IntAct) [PMID 28877994]; NCOA6 (BIND/BioGRID/HPRD) [PMID 11302752]; NFATC4 (BioGRID) [PMID 20385772]; NFYA (HPRD) [PMID 15150264]; NPM1 (BioGRID) [PMID 23898169]; NR1I2 (BioGRID) [PMID 20624854]; NR3C1 (BioGRID/HPRD) [PMID 9817600, 11818365]; PARP1 (IntAct/BioGRID/HPRD) [PMID 16490787]; PGAM1 (BioGRID) [PMID 18239623]; PHGDH (IntAct) [PMID 28877994]; PIAS1 (BIND/BioGRID/HPRD) [PMID 15588942]; PKN2 (BioGRID) [PMID 18239623]; PLEKHA7 (IntAct) [PMID 28877994]; PML (BioGRID) [PMID 23898169]; POLR1E (BioGRID) [PMID 18239623]; POPDC2 (BIND) [PMID 15588942]; PPP2CA (BioGRID) [PMID 15107404]; PSMD10 (BioGRID) [PMID 30109252]; PTPRG (BIND) [PMID 15588942].
CEBPA interacts with PXK (BIND) [PMID 15588942]; RAB34 (BioGRID) [PMID 18239623]; RAF1 (BioGRID) [PMID 36244648]; RANBP2 (BioGRID) [PMID 18239623, 34298689]; RARA (BioGRID) [PMID 23898169]; RARB (BIND/BioGRID) [PMID 9817600, 15588942]; RASGRF1 (IntAct/BioGRID) [PMID 21988832]; RB1 (BioGRID/HPRD) [PMID 10082561, 12757710, 15107404, 18239623]; RBL1 (HPRD) [PMID 10082561]; RBMS3 (BIND) [PMID 15588942]; RBSN (BIND) [PMID 15588942]; RFC1 (HPRD) [PMID 12509469]; RPGRIP1 (BioGRID) [PMID 17082780]; RPL23A (BIND) [PMID 15588942]; RPN1 (IntAct) [PMID 28877994]; RPRD1B (IntAct) [PMID 28877994]; RPSA (IntAct) [PMID 28877994]; RRBP1 (IntAct) [PMID 28877994]; RSPRY1 (IntAct) [PMID 28877994]; RUNX1 (IntAct/HPRD) [PMID 17431401]; SAFB (IntAct) [PMID 28877994]; SCHIP1 (BIND) [PMID 15588942]; SDC4 (IntAct) [PMID 28877994]; SEC13 (IntAct) [PMID 28877994]; SEC23A (IntAct) [PMID 28877994].
CEBPA interacts with SEC23B (IntAct) [PMID 28877994]; SEC24C (IntAct) [PMID 28877994]; SEH1L (IntAct) [PMID 28877994]; SEMA7A (IntAct) [PMID 28877994]; SEPHS1 (IntAct) [PMID 28877994]; SEPTIN2 (IntAct) [PMID 28877994]; SEPTIN7 (IntAct) [PMID 28877994]; SERPINH1 (IntAct) [PMID 28877994]; SET (IntAct) [PMID 28877994]; SETD1A (IntAct) [PMID 28877994]; SF1 (IntAct) [PMID 28877994]; SFPQ (IntAct/BioGRID) [PMID 18239623, 28877994]; SGF29 (IntAct) [PMID 28877994]; SGTA (IntAct) [PMID 28877994]; SH3GL1 (IntAct) [PMID 28877994]; SH3KBP1 (IntAct) [PMID 28877994]; SHKBP1 (IntAct) [PMID 28877994]; SHQ1 (BIND) [PMID 15588942]; SIPA1L3 (IntAct) [PMID 28877994]; SKP2 (IntAct/BioGRID) [PMID 21988832, 32622945, 34002296]; SLBP (IntAct) [PMID 28877994]; SLC25A11 (BioGRID) [PMID 17082780]; SMAD3 (BioGRID) [PMID 12524424]; SMAD4 (BioGRID) [PMID 12524424]; SMARCA2 (BioGRID/HPRD) [PMID 12757710, 15107404, 16452305].
CEBPA interacts with SMARCA4 (BioGRID) [PMID 16452305]; SMC1A (BioGRID) [PMID 18239623]; SMN1 (IntAct) [PMID 28877994]; SMN2 (IntAct) [PMID 28877994]; SMTN (IntAct) [PMID 28877994]; SNRNP70 (IntAct) [PMID 28877994]; SNW1 (IntAct) [PMID 28877994]; SNX9 (IntAct) [PMID 28877994]; SORBS1 (IntAct) [PMID 28877994]; SORBS2 (IntAct) [PMID 28877994]; SOX10 (HPRD) [PMID 16582099]; SOX8 (HPRD) [PMID 16582099]; SP110 (BioGRID) [PMID 18239623]; SPI1 (BioGRID/HPRD) [PMID 12091339, 16983342]; SPINT1 (IntAct) [PMID 28877994]; SPTAN1 (IntAct) [PMID 28877994]; SPTBN1 (IntAct/BioGRID) [PMID 17082780, 28877994]; SQSTM1 (IntAct) [PMID 28877994]; SRA1 (BioGRID) [PMID 20398657]; SRC (IntAct) [PMID 28877994]; SRRM2 (IntAct) [PMID 28877994]; SRRT (IntAct) [PMID 28877994]; SSR1 (IntAct) [PMID 28877994]; SSR3 (BIND) [PMID 15588942]; STOML2 (IntAct) [PMID 28877994].
CEBPA interacts with STON2 (IntAct) [PMID 28877994]; SUMO3 (HPRD) [PMID 12511558]; TADA3 (BIND) [PMID 15588942]; TFDP1 (HPRD) [PMID 10082561]; TGFB2 (BioGRID) [PMID 18239623]; TGFBR2 (BIND) [PMID 15588942]; TM4SF4 (BIND) [PMID 15588942]; TOPBP1 (BIND) [PMID 15588942]; TRA2B (BioGRID) [PMID 18239623]; TREX1 (BIND) [PMID 15588942]; TRIB1 (IntAct/DIP/BioGRID) [PMID 26455797, 30254053, 30692133]; TRIB2 (BioGRID) [PMID 36108635]; UBE3A (BioGRID) [PMID 23598402]; UBR5 (BioGRID) [PMID 33122826]; UBTF (IntAct) [PMID 20075868]; VDR (BioGRID) [PMID 16357103]; VHL (BIND) [PMID 15588942]; VPS72 (BioGRID) [PMID 18239623]; XRCC5 (IntAct/BioGRID/HPRD) [PMID 16490787]; XRCC6 (IntAct/BioGRID/HPRD) [PMID 16490787]; YY1AP1 (BioGRID) [PMID 23769673]; ZBTB16 (BioGRID) [PMID 23898169]; ZEB2 (BioGRID) [PMID 17082780]; ZNF45 (BioGRID) [PMID 17082780].
CEBPA is in a complex with ATF3 (IntAct) [PMID 14681455, 23661758, 28186491, 32922364]; ATF4 (IntAct) [PMID 14681455, 23661758, 28186491, 28566324]; ATF5 (IntAct) [PMID 14681455, 23661758, 28186491]; BATF (IntAct) [PMID 14681455, 23661758, 28186491]; BATF2 (IntAct) [PMID 14681455, 23661758, 28186491]; BATF3 (IntAct) [PMID 14681455, 23661758, 28186491]; CEBPB (IntAct) [PMID 14681455, 23661758, 28186491]; DDIT3 (IntAct) [PMID 8657121, 14681455, 23850759]; ONECUT1 (CORUM) [PMID 16440369].